GO term: discoidal high-density lipoprotein particle
Species: Mus musculus
Database: Gene Ontology annotations
Description: A newly formed high-density lipoprotein particle; consists of a phospholipid bilayer surrounded by two or more APOA1 molecules. The discoidal HDL particle is formed when lipid-free or lipid-poor APOA1 acquires phospholipids and unesterified cholesterol from either cell membranes or triglyceride-rich lipoproteins (undergoing lipolysis by lipoprotein lipase).
Identifier: GO:0034365
Synonyms: discoidal HDL; nascent HDL; nascent high-density lipoprotein particle
Parent terms: is a high-density lipoprotein particle
Aspect: cellular component
Evidence codes: IDA direct assay; IEA electronic annotation; ISO sequence orthology

Genes annotated directly (3):
- Apoe (apolipoprotein E): part of, ISO
- Apoa1 (apolipoprotein A-I): part of, ISO
- Apom (apolipoprotein M): part of, IDA PMID:15793583; IEA; ISO
